# ddx-23 (putative ATP-dependent RNA helicase DDX23)

Organism: Caenorhabditis elegans
Source: TransmiR v3, literature

Activated microRNAs (5):
- cel-lin-4: PMID 26601717
- cel-mir-241: PMID 26601717
- cel-mir-84: PMID 26601717
- cel-let-7: PMID 26601717
- cel-mir-48: PMID 26601717
